# cullin-RING ubiquitin ligase complex (GO:0031461)

Organism: Caenorhabditis elegans
Source: WormEnrichr library GO Cellular Component AutoRIF Predicted zscore
Set type: genes predicted for the term from their co-expression with genes already linked to it

Genes (200):
grp-1, orc-4, drp-1, lrr-1, pole-1, daf-18, ran-2, capg-1, nmy-2, dpy-28, usip-1, C18F10.7, zyg-12, mat-1, mcm-4, T20F5.6, cbd-1, ctf-4, rha-1, rad-51, swsn-6, ced-9, hsr-9, hda-3, evl-18,
pola-1, gln-6, B0205.1, chk-1, skp-1, trcs-2, ifet-1, tim-1, saps-1, cyk-4, ddx-17, aptf-3, T19H12.2, rfc-3, haps-1, wago-1, C50B6.3, rnr-1, cdc-5L, knl-1, zwl-1, D2030.8, athp-1, cdt-2, hrpf-2,
cyb-3, cdc-48.1, H04D03.2, gtf-2H2C, cpb-3, npp-3, hel-1, K12D12.5, T07C4.3, emb-5, glel-1, mcm-10, him-17, bub-3, dscc-1, tba-1, mre-11, secs-1, pcn-1, mex-5, prp-19, mlh-1, gla-3, hcp-1, scc-1,
mcm-3, zipt-2.4, pold-1, rbm-26, rcor-1, asd-1, lin-53, npp-19, gon-14, ccr-4, npp-7, isw-1, vbh-1, lmn-1, hcf-1, ntl-2.2, meg-3, citk-2, ran-1, sur-6, cdk-1, cgh-1, efl-1, Y119C1A.1, ztf-20,
mcm-7, npp-5, ung-1, top-2, drsh-1, kin-4, rnh-2, xpo-1, nefr-1, mex-1, npp-10, hira-1, pig-1, npp-8, ect-2, egg-3, dnsn-1, glh-3, nasp-2, egc-2, tsp-12, fsn-1, pqn-59, act-2, cye-1,
cyb-1, fem-2, lin-54, apr-1, mbtr-1, sep-1, ubq-1, wdr-5.3, usp-4, F52B5.2, W03C9.2, cdl-1, T26A8.4, zen-4, kle-2, C25A1.1, imb-2, tost-1, B0205.9, ulp-2, rif-1.1, fzy-1, dsh-2, Y77E11A.7, unc-59,
xpo-2, icp-1, F41G3.6, math-33, snpc-4, hat-1, nemp-1, let-711, ccep-97, msh-2, gld-3, gld-4, samp-1, meg-2, npp-14, mip-2, mcm-6, lex-1, pup-2, hda-1, mrg-1, rga-3, F26F4.5, Y57A10A.31, cdk-2,
plk-1, gsox-1, cdc-25.1, him-1, prmt-9, sup-17, mcm-2, tbcd-1, F33E11.3, wee-1.3, sumv-1, ced-3, dcap-1, ani-1, hrde-1, rae-1, F56F11.4, spt-16, lin-35, imb-3, lin-65, tba-2, zyg-9, ergo-1, mcm-5
